Gene set: ligand-gated channel activity
Species: Homo sapiens
Database: Harmonizome dataset GO Molecular Function Annotations 2015
Description: Catalysis of the transmembrane transfer of a solute by a channel that opens when a specific ligand has been bound by the channel complex or one of its constituent parts. (Gene Ontology, GO_0022834)
Link: http://amigo.geneontology.org/amigo/term/GO:0022834
Set type: molecular function

Genes (141):
ANXA6, AQP1, ASIC1, ASIC2, ASIC3, ASIC5, CFTR, CHRFAM7A, CHRNA1, CHRNA10, CHRNA2, CHRNA3, CHRNA4, CHRNA5, CHRNA6, CHRNA9, CHRNB1, CHRNB2, CHRNB3, CHRNB4, CHRND, CHRNE, CHRNG, CLCA2, CNGA1,
CNGA2, CNGA3, CNGA4, CNGB1, CNGB3, FKBP1B, GABRA1, GABRA2, GABRA3, GABRA4, GABRA5, GABRA6, GABRB1, GABRB2, GABRB3, GABRD, GABRE, GABRG1, GABRG2, GABRG3, GABRP, GABRQ, GABRR1, GABRR2, GABRR3,
GLRA1, GLRA2, GLRA3, GLRA4, GLRB, GRIA1, GRIA2, GRIA3, GRIA4, GRID1, GRID2, GRIK1, GRIK2, GRIK3, GRIK4, GRIK5, GRIN1, GRIN2A, GRIN2B, GRIN2C, GRIN2D, GRIN3A, GRIN3B, HCN1, HCN2,
HCN4, HTR3A, HTR3B, HTR3C, HTR3D, HTR3E, ITPR1, ITPR2, ITPR3, JPH2, JPH3, KCNA10, KCNE2, KCNH2, KCNH7, KCNJ1, KCNJ10, KCNJ11, KCNJ12, KCNJ13, KCNJ14, KCNJ15, KCNJ16, KCNJ2, KCNJ3,
KCNJ4, KCNJ5, KCNJ6, KCNJ8, KCNJ9, KCNK1, KCNK6, KCNQ5, MCOLN1, MS4A12, ORAI1, P2RX1, P2RX2, P2RX3, P2RX4, P2RX5, P2RX6, P2RX7, PKD2, PTK2B, RASA3, RYR1, RYR2, RYR3, SCNN1A,
SCNN1B, SCNN1D, SCNN1G, SHROOM2, STIM2, TPCN1, TPCN2, TRPC1, TRPC3, TRPC4, TRPC5, TRPC6, TRPC7, TRPV1, ZACN, ZP3
